# muscular disease

Organism: Mus musculus
Source: Alliance of Genome Resources disease annotations
Further genes annotated only to more specific terms: 754
Evidence codes: IEA electronic annotation

A musculoskeletal system disease that affects the muscles.

Associated genes (47):
- Cyp2c68 (cytochrome P450, family 2, subfamily c, polypeptide 68): implicated via orthology, IEA based on CYP2C8 (Hsa)
- Acacb (acetyl-Coenzyme A carboxylase beta): implicated via orthology, IEA based on pod-2 (Cel)
- Cpt2 (carnitine palmitoyltransferase 2): implicated via orthology, IEA based on CPT2 (Hsa)
- Myog (myogenin): marker via orthology, IEA based on Myog (Rno)
- Ampd3 (adenosine monophosphate deaminase 3): implicated via orthology, IEA based on AMPD3 (Hsa)
- Adra2a (adrenergic receptor, alpha 2a): marker via orthology, IEA based on Adra2a (Rno)
- Cyp2c69 (cytochrome P450, family 2, subfamily c, polypeptide 69): implicated via orthology, IEA based on CYP2C8 (Hsa)
- Ap1g1 (adaptor protein complex AP-1, gamma 1 subunit): implicated via orthology, IEA based on AP1G1 (Hsa)
- Il10ra (interleukin 10 receptor, alpha): implicated via orthology, IEA based on Il10ra (Rno)
- Afg2b (AFG2 AAA ATPase homolog B): implicated via orthology, IEA based on AFG2B (Hsa)
- Cyp2c66 (cytochrome P450, family 2, subfamily c, polypeptide 66): implicated via orthology, IEA based on CYP2C8 (Hsa)
- Obscn (obscurin, cytoskeletal calmodulin and titin-interacting RhoGEF): implicated via orthology, IEA based on OBSCN (Hsa)
- Itga7 (integrin alpha 7): implicated via orthology, IEA based on ITGA7 (Hsa)
- Prkcd (protein kinase C, delta): marker via orthology, IEA based on Prkcd (Rno)
- Hmgcr (3-hydroxy-3-methylglutaryl-Coenzyme A reductase): implicated via orthology, IEA based on HMGCR (Hsa)
- Alas1 (aminolevulinic acid synthase 1): marker via orthology, IEA based on Alas1 (Rno)
- Myod1 (myogenic differentiation 1): implicated via orthology, IEA based on Myod1 (Rno)
- Cyp2c54 (cytochrome P450, family 2, subfamily c, polypeptide 54): implicated via orthology, IEA based on CYP2C8 (Hsa)
- Cyp2c67 (cytochrome P450, family 2, subfamily c, polypeptide 67): implicated via orthology, IEA based on CYP2C8 (Hsa)
- Slc26a2 (solute carrier family 26 (sulfate transporter), member 2): implicated via orthology, IEA based on SLC26A2 (Hsa)
- Clu (clusterin): implicated via orthology, IEA based on CLU (Hsa)
- Tubg1 (tubulin, gamma 1): implicated via orthology, IEA based on TUBG1 (Hsa)
- Fasn (fatty acid synthase): implicated via orthology, IEA based on fasn-1 (Cel)
- Elane (elastase, neutrophil expressed): implicated via orthology, IEA based on Elane (Rno)
- Acaca (acetyl-Coenzyme A carboxylase alpha): implicated via orthology, IEA based on pod-2 (Cel)
- Lpl (lipoprotein lipase): implicated via orthology, IEA based on LPL (Hsa)
- Ptn (pleiotrophin): marker via orthology, IEA based on Ptn (Rno)
- Serping1 (serine (or cysteine) peptidase inhibitor, clade G, member 1): implicated via orthology, IEA based on SERPING1 (Hsa)
- Cyp2c65 (cytochrome P450, family 2, subfamily c, polypeptide 65): implicated via orthology, IEA based on CYP2C8 (Hsa)
- Slc16a1 (solute carrier family 16 (monocarboxylic acid transporters), member 1): implicated via orthology, IEA based on SLC16A1 (Hsa)
- Ctsb (cathepsin B): marker via orthology, IEA based on Ctsb (Rno)
- Nmt2 (N-myristoyltransferase 2): implicated via orthology, IEA based on nmt-1 (Cel)
- Cyp2c40 (cytochrome P450, family 2, subfamily c, polypeptide 40): implicated via orthology, IEA based on CYP2C8 (Hsa)
- Atp2a2 (ATPase, Ca++ transporting, cardiac muscle, slow twitch 2): implicated via orthology, IEA based on ATP2A2 (Hsa)
- Casq1 (calsequestrin 1): implicated via orthology, IEA based on CASQ1 (Hsa)
- Hmox1 (heme oxygenase 1): marker via orthology, IEA based on Hmox1 (Rno)
- Ngf (nerve growth factor): implicated via orthology, IEA based on Ngf (Rno)
- Xdh (xanthine dehydrogenase): marker via orthology, IEA based on Xdh (Rno)
- Cyp2c50 (cytochrome P450, family 2, subfamily c, polypeptide 50): implicated via orthology, IEA based on CYP2C8 (Hsa)
- Nmt1 (N-myristoyltransferase 1): implicated via orthology, IEA based on nmt-1 (Cel)
- Mb (myoglobin): marker via orthology, IEA based on Mb (Rno)
- Col1a1 (collagen, type I, alpha 1): marker via orthology, IEA based on Col1a1 (Rno)
- Havcr1 (hepatitis A virus cellular receptor 1): marker via orthology, IEA based on Havcr1 (Rno)
- Tnr (tenascin R): implicated via orthology, IEA based on TNR (Hsa)
- Il10 (interleukin 10): implicated via orthology, IEA based on Il10 (Rno)
- Cyp2c37 (cytochrome P450, family 2. subfamily c, polypeptide 37): implicated via orthology, IEA based on CYP2C8 (Hsa)
- Col3a1 (collagen, type III, alpha 1): marker via orthology, IEA based on Col3a1 (Rno)

Identifier: DOID:0080000
Synonyms: muscle disorder; muscle disorders; muscular diseases
Parent terms: is a musculoskeletal system disease; is a neuromuscular disease
Child terms with annotated genes: Gamstorp-Wohlfart syndrome (2); Chanarin-Dorfman syndrome (6); glycogen storage disease X (1); very long chain acyl-CoA dehydrogenase deficiency (2); Carey-Fineman-Ziter syndrome (2); Marinesco-Sjogren syndrome (1); Ehlers-Danlos syndrome kyphoscoliotic type 2 (1); arthrogryposis multiplex congenita (61); Uruguay faciocardiomusculoskeletal syndrome (1); familial periodic paralysis (8); diaphragm disease (56); systemic primary carnitine deficiency disease (2); myofascial pain syndrome (3); myotonic disease (31); fibromyalgia (32); muscle tissue disease (613); chronic fatigue syndrome (16); Rhabdomyolysis (6); Muscle Rigidity (7); Mitochondrial DNA Depletion Syndrome, Myopathic Form (1); Myalgia (2); Musculoskeletal Pain (2); Muscle Weakness (13); Craniomandibular Disorders (2); Contracture (30); Muscle Spasticity (20); tendinitis (5)
